Organism: Homo sapiens
Source: Enrichr library Azimuth 2023
Set type: marker genes of a cell type
Resource: https://azimuth.hubmapconsortium.org/

Genes (9):
CRYGD, GATA2, IGSF10, NPR3, AVP, CYTL1, CRHBP, HPGDS, PBX1

Gene list: Bone Marrow-L2-Erythroid Megakaryocyte Progenitor
